Gene list: regulation of microtubule nucleation
Species: Homo sapiens
Database: Harmonizome dataset GO Biological Process Annotations 2025
Description: Any process that modulates the rate, frequency or extent of microtubule nucleation. Microtubule nucleation is the 'de novo' formation of a microtubule, in which tubulin heterodimers form metastable oligomeric aggregates, some of which go on to support formation of a complete microtubule. Microtubule nucleation usually occurs from a specific site within a cell. (Gene Ontology, GO_0010968)
Link: http://amigo.geneontology.org/amigo/term/GO:0010968
Set type: biological process
Association: gene-biological process associations from curated gene annotations
Measurement: association by literature curation

Genes (19):
- ARHGEF7 (Rho guanine nucleotide exchange factor 7)
- CKAP5 (cytoskeleton associated protein 5)
- DCTN1 (dynactin subunit 1)
- EML2 (EMAP like 2)
- GIT1 (GIT ArfGAP 1)
- HAUS1 (HAUS augmin like complex subunit 1)
- HAUS2 (HAUS augmin like complex subunit 2)
- HAUS3 (HAUS augmin like complex subunit 3)
- HAUS4 (HAUS augmin like complex subunit 4)
- HAUS5 (HAUS augmin like complex subunit 5)
- HAUS6 (HAUS augmin like complex subunit 6)
- HAUS7 (HAUS augmin like complex subunit 7)
- HAUS8 (HAUS augmin like complex subunit 8)
- HSPA1A (heat shock protein family A (Hsp70) member 1A)
- HSPA1B (heat shock protein family A (Hsp70) member 1B)
- MECP2 (methyl-CpG binding protein 2)
- NME7 (NME/NM23 family member 7)
- PDE4DIP (phosphodiesterase 4D interacting protein)
- PKN1 (protein kinase N1)
